Organism: Gallus gallus
Source: Gene Ontology annotations
Aspect: cellular component
Evidence codes: IBA biological aspect of ancestor

Genes annotated directly (1):
- SYNPO (synaptopodin): is active in, IBA

GO term: spine apparatus
A specialization of the endomembrane system found in some classes of dendritic spines consisting of two or more closely apposed lamellae with interspersed electron dense material. The endomembrane component is continuous with the smooth endoplasmic reticulum.
Identifier: GO:0097444
Parent terms: is a membrane-bounded organelle; part of endomembrane system; part of dendritic spine
